Organism: Caenorhabditis elegans
Source: Alliance of Genome Resources curated wild-type expression

Genes expressed here (67):
- tat-2 (Phospholipid-transporting ATPase): (L4 larva Ce, in situ reporter) PMID:18831765
- egl-18 (Putative transcription factor egl-18): (Nematoda Life Stage, in situ reporter) PMID:14975731; (Nematoda Life Stage, in situ reporter) PMID:12399309
- ina-1 (Integrin alpha ina-1): (L4-adult lethargus Ce, in situ reporter) PMID:32550338
- ins-7 (Insulin-like peptide 7;putative insulin-like peptide beta-type 4): (Nematoda Life Stage, in situ reporter) PMID:11274053
- best-13 (Bestrophin homolog 13): (L4.5 larva Ce, in situ reporter) PMID:26066484; (L4.4 larva Ce, in situ reporter) PMID:26066484; 8 more
- unc-31 (Calcium-dependent secretion activator): (Nematoda Life Stage, in situ reporter) PMID:17553987
- fos-1 (Transcription factor fos-1): (Nematoda Life Stage, in situ reporter) PMID:23797102
- baz-2 (Bromodomain adjacent to zinc finger domain protein 2): (Nematoda Life Stage, in situ reporter); (Nematoda Life Stage, in situ reporter) PMID:10850666
- evl-20 (ADP-ribosylation factor-like protein 2): (Nematoda Life Stage, in situ reporter) PMID:12015966
- ptc-3 (Protein patched homolog 3): (Nematoda Life Stage, in situ reporter) PMID:21215260
- vab-10 (Calponin-homology (CH) domain-containing protein;GAR domain-containing protein;Microtubule-actin cross-linking factor 1;Nesprin-1;Spectrin beta chain): (Nematoda Life Stage, expression assay) PMID:37396793
- ins-4 (putative insulin-like peptide beta-type 1): (Nematoda Life Stage, in situ reporter) PMID:11274053
- egl-38 (Paired box protein 5 homolog): (L4.6 larva Ce, in situ reporter) PMID:26066484; (L4.3 larva Ce, in situ reporter) PMID:26066484; 5 more
- dpy-31 (Zinc metalloproteinase dpy-31): (Nematoda Life Stage, in situ reporter) PMID:15579684
- cdh-3 (Cadherin-3): (L4.7 larva Ce, in situ reporter) PMID:26066484; (L4.9 larva Ce, in situ reporter) PMID:26066484; 12 more
- grl-15 (Ground-like domain-containing protein): (Nematoda Life Stage, in situ reporter) PMID:17076889
- lag-2 (Protein lag-2): (Nematoda Life Stage, in situ reporter) PMID:14960273
- sqv-4 (UDP-glucose 6-dehydrogenase): (Nematoda Life Stage, immunohistochemistry) PMID:12391315
- spc-1 (Spectrin alpha chain): (Nematoda Life Stage, expression assay) PMID:37396793
- egl-26 (Egg-laying defective protein 26): (Nematoda Life Stage, in situ reporter) PMID:15749820; (Nematoda Life Stage, in situ reporter) PMID:19104047; 10 more
- vab-23 (C4H2-type domain-containing protein): (Nematoda Life Stage, in situ reporter) PMID:21989912
- sel-2 (Putative neurobeachin homolog): (Nematoda Life Stage, in situ reporter) PMID:17215302
- let-60 (Ras protein let-60): (Nematoda Life Stage, in situ reporter) PMID:9533963
- sqv-1 (UDP-glucuronate decarboxylase): (Nematoda Life Stage, immunohistochemistry) PMID:12391314
- gpb-1 (Guanine nucleotide-binding protein subunit beta-1;WD_REPEATS_REGION domain-containing protein): (Nematoda Life Stage, immunohistochemistry) PMID:8752216
- cdf-1 (Cation diffusion facilitator family protein 1;Zinc transporter 1): (Nematoda Life Stage, in situ reporter) PMID:12015965
- cog-1 (Homeobox domain-containing protein): (Nematoda Life Stage, in situ reporter) PMID:12482710
- zmp-1 (Matrix metalloproteinase-A): (Nematoda Life Stage, in situ reporter) PMID:12710959; (Nematoda Life Stage, in situ reporter) PMID:11060231; 1 more
- dre-1 (F-box domain-containing protein;F-box protein dre-1): (Nematoda Life Stage, in situ reporter) PMID:17336909
- daf-12 (Nuclear hormone receptor HR3;Nuclear hormone receptor family member daf-12): (Nematoda Life Stage, in situ reporter) PMID:10859169
- itr-1 (Inositol 1,4,5-trisphosphate receptor itr-1): (Nematoda Life Stage, in situ reporter) PMID:10499793
- sur-2 (Mediator of RNA polymerase II transcription subunit 23): (Nematoda Life Stage, in situ reporter) PMID:7557379
- ser-4 (G-protein coupled receptors family 1 profile domain-containing protein): (L4.8 larva Ce, in situ reporter) PMID:29891728; (L4.7 larva Ce, in situ reporter) PMID:29891728; 2 more
- let-413 (PDZ domain-containing protein;Protein Scribble homolog let-413): (Nematoda Life Stage, immunohistochemistry) PMID:10878806
- rcan-1 (Calcipressin-like protein): (Nematoda Life Stage, in situ reporter) PMID:12684004
- eor-1 (C2H2-type domain-containing protein;Zinc finger protein): (Nematoda Life Stage, in situ reporter) PMID:12130541
- cht-3 (Chitinase-like protein C25A8.4): (Nematoda Life Stage, in situ reporter) PMID:11997343
- vang-1 (Vang-like protein): (Nematoda Life Stage, in situ reporter) PMID:18724937
- unc-70 (Spectrin beta chain): (Nematoda Life Stage, expression assay) PMID:37396793
- egl-17 (uncharacterized protein): (Nematoda Life Stage, in situ reporter) PMID:14516686; (Nematoda Life Stage, in situ reporter) PMID:12710959
- sca-1 (Calcium-transporting ATPase): (Nematoda Life Stage, immunohistochemistry) PMID:11167007
- mrp-1 (ABC-type glutathione-S-conjugate transporter): (Nematoda Life Stage, in situ reporter) PMID:15983401; (Nematoda Life Stage, in situ reporter) PMID:8947035
- csk-1 (Serine-threonine/tyrosine-protein kinase catalytic domain-containing protein;Tyrosine-protein kinase csk-1): (Nematoda Life Stage, in situ reporter) PMID:12527374
- lin-11 (Protein lin-11): (Nematoda Life Stage, in situ reporter) PMID:11546744; (Nematoda Life Stage, in situ reporter) PMID:12736204
- alx-1 (Apoptosis-linked gene 2-interacting protein X 1): (Nematoda Life Stage, in situ reporter) PMID:16236769
- nas-37 (Zinc metalloproteinase nas-37): (Nematoda Life Stage, in situ reporter) PMID:15539494
- eor-2 (EOR-2): (Nematoda Life Stage, in situ reporter) PMID:12130541
- pop-1 (Protein pop-1): (Nematoda Life Stage, immunohistochemistry) PMID:9458047
- lin-36 (Protein lin-36): (Nematoda Life Stage, in situ reporter) PMID:10393123
- sqv-7 (UDP-sugar transporter sqv-7): (Nematoda Life Stage, immunohistochemistry) PMID:12391314
- rfl-1 (NEDD8-activating enzyme E1 catalytic subunit): (Nematoda Life Stage, in situ reporter) PMID:19528325
- lin-25 (Protein lin-25): (Nematoda Life Stage, immunohistochemistry) PMID:9806929
- pepm-1 (Aminopeptidase N-like N-terminal domain-containing protein): (Nematoda Life Stage, in situ reporter) PMID:19104047; (Nematoda Life Stage, in situ reporter) PMID:14516686; 1 more
- B0034.1 (Glycine rich superfamily member): (Nematoda Life Stage, in situ reporter) PMID:14516686; (adult Ce, in situ reporter) PMID:26066484
- apx-1 (Anterior pharynx in excess protein 1;Delta-like protein;EGF-like domain-containing protein): (Nematoda Life Stage, in situ reporter) PMID:14960273
- plx-1 (Sema domain-containing protein): (Nematoda Life Stage, in situ reporter) PMID:11959816; (Nematoda Life Stage, in situ reporter) PMID:15936335
- sma-1 (Spectrin beta chain): (Nematoda Life Stage, expression assay) PMID:37396793
- mig-2 (Ras-related C3 botulinum toxin substrate 1;Signal recognition particle protein): (Nematoda Life Stage, in situ reporter) PMID:9298900
- par-3 (PDZ domain-containing protein;Partitioning defective protein 3): (Nematoda Life Stage, immunohistochemistry) PMID:15151982
- unc-73 (CRAL-TRIO domain-containing protein;DH domain-containing protein;Rho guanine nucleotide exchange factor 26;Triple functional domain protein): (Nematoda Life Stage, in situ reporter) PMID:9529254
- src-1 (Tyrosine protein-kinase src-1): (Nematoda Life Stage, in situ reporter) PMID:12527374
- mab-20 (Semaphorin-2A): (Nematoda Life Stage, in situ reporter) PMID:10648234
- smp-1 (Sema domain-containing protein;Semaphorin-1A): (Nematoda Life Stage, in situ reporter) PMID:15936335
- daf-6 (SSD domain-containing protein): (L4.4 larva Ce, in situ reporter) PMID:26066484; (L4.6 larva Ce, in situ reporter) PMID:26066484; 7 more
- dsl-1 (Delta-like protein dsl-1): (Nematoda Life Stage, in situ reporter) PMID:14960273
- nid-1 (Nidogen): (Nematoda Life Stage, immunohistochemistry) PMID:11071916
- smp-2 (Sema domain-containing protein): (Nematoda Life Stage, in situ reporter) PMID:15936335

Structure: vulE
adult vulval toroid cell, E, formed by fusion of precursors of lineage names P6.paal, P6.paar, P6.pppl and P6.pppr.
Identifier: WBbt:0006767
Parent terms: is a vulval cell; is a syncytium
